GAL3ST3
Homo sapiens, miEAA, miRTarBase mature

microRNAs (10):
hsa-miR-548ac, hsa-miR-548z, hsa-miR-548d-3p, hsa-miR-548t-3p, hsa-miR-4477a, hsa-miR-548aa, hsa-miR-548ap-3p, hsa-miR-548h-3p, hsa-miR-4307, hsa-miR-548bb-3p
